# 2',3'-cyclic-nucleotide 3'-phosphodiesterase activity

Organism: Xenopus laevis
Source: Gene Ontology annotations
Aspect: molecular function
Evidence codes: IEA electronic annotation

Catalysis of the reaction: nucleoside 2',3'-cyclic phosphate + H2O = nucleoside 2'-phosphate.

Genes annotated directly (2):
- cnp.L (2',3'-cyclic nucleotide 3' phosphodiesterase L homeolog): enables, IEA
- cnp.S (2',3'-cyclic nucleotide 3' phosphodiesterase S homeolog): enables, IEA

Identifier: GO:0004113
Synonyms: 2',3'-cyclic nucleotide 3'-phosphodiesterase activity
Parent terms: is a cyclic-nucleotide phosphodiesterase activity
